cellular response to homocysteine
Rattus norvegicus, Gene Ontology annotations

Any process that results in a change in state or activity of a cell (in terms of movement, secretion, enzyme production, gene expression, etc.) as a result of a homocysteine stimulus.

Identifier: GO:1905375
Synonyms: cellular response to 2-amino-4-mercaptobutyric acid; cellular response to 2-amino-4-sulfanylbutanoic acid; cellular response to Hcy
Parent terms: is a cellular response to amino acid stimulus; is a cellular response to nitrogen compound; is a cellular response to oxygen-containing compound; is a response to homocysteine
Aspect: biological process
Evidence codes: IEP expression pattern

Genes annotated directly (3):
- Pla2g4a (phospholipase A2 group 4A): involved in, IEP PMID:31125437
- Ptgs2 (prostaglandin-endoperoxide synthase 2): involved in, IEP PMID:31125437
- Camk2b (calcium/calmodulin-dependent protein kinase II beta): involved in, IEP PMID:25126162
